# Familial hemophagocytic lymphohistiocytosis

Organism: Homo sapiens
Source: Human Protein Atlas

Genes (3):
- UNC13D (unc-13 homolog D)
- STX11 (syntaxin 11)
- PRF1 (perforin 1)
